Organism: Homo sapiens
Source: Enrichr library DisGeNET
Set type: genes associated with a disease
Resource: https://www.disgenet.org

Genes (628):
ABCG5, ABCG8, ACAN, ACP5, ACR, ADA2, ADAM17, ADAMTS12, ADAMTS13, ADAMTS3, ADAMTS4, ADAMTS7, ADGRE5, AGBL2, AHR, AHSA1, AIMP2, AKT1, ALOX15, ALOX5, AMELX, ANG, ANGPT1, ANGPT2, ANGPTL4,
ANK1, ANKH, AOC3, APOA1, AR, ARG2, ARHGEF5, ARRB1, ARRB2, ASAH1, ASF1A, ASIC3, ASS1, ATN1, ATP4A, ATP7B, B2M, BANK1, BCL2, BCL2L1, BLNK, BMP2, BMP6, BRAF, BSG,
BTK, BTLA, BW62, C1QTNF6, C1R, C3, C4A, C4B, C5, C5AR1, C6, CALCA, CALR, CAPG, CARD8, CASP1, CAV1, CCL2, CCL28, CCL3, CCL5, CCL7, CCL8, CCN1, CCN2,
CCN6, CCR1, CCR10, CCR2, CCR5, CCR6, CD160, CD248, CD27, CD274, CD28, CD40, CD40LG, CD44, CD46, CD55, CD59, CD69, CD74, CD79A, CD79B, CD80, CDC25B, CDC42EP1, CDH11,
CDKN1A, CDKN2A, CDKN3, CEBPB, CFI, CHI3L1, CLCN7, CLEC2A, CLEC5A, CLIP1, CLIP2, CNR2, CNTN2, CNTRL, COL18A1, COL2A1, COMP, COPA, COX5A, COX8A, CPB1, CPOX, CR2, CRH, CRISP2,
CRK, CRLF2, CRP, CRYGD, CSF1, CSF2, CSF3, CTHRC1, CTLA4, CTSB, CTSK, CTSL, CXCL1, CXCL10, CXCL12, CXCL16, CXCL2, CXCL6, CXCL8, CXCR1, CXCR2, CXCR3, CXCR4, CXCR6, CYBB,
CYLD, CYP2B6, DBA2, DBP, DCXR, DECR1, DES, DHODH, DKK1, DNASE1L3, DNER, DPP4, DPYD, DUSP7, EFNB2, EGFR, EGLN1, EGLN2, EGLN3, ELANE, ENAM, ENO1, ENPP2, ENTPD1, EPHB2,
ERAP1, EREG, ESR1, ESR2, ETS1, F2R, F2RL1, F2RL2, F3, FAS, FAT1, FCER2, FCGR1A, FCGR2A, FCGR2B, FCGR2C, FCGR3A, FCGR3B, FCGRT, FCRL3, FGF2, FHL2, FLT3LG, FN1, FOLH1,
FOS, FOSB, FOXM1, FOXO1, FOXO3, FOXP3, FPR2, FRZB, FSTL1, FUT1, GADD45B, GAS6, GC, GCH1, GDF5, GFER, GLA, GLB1, GNE, GOLGA4, GORASP1, GPI, GRAP2, GRK3, GRN,
GRP, GSTK1, GUSB, H2AC18, H2AC19, H2AC20, HAS1, HAVCR1, HDAC1, HDAC9, HFE, HGD, HGF, HIF1A, HJV, HK1, HLA-A, HLA-B, HLA-C, HLA-DPB1, HLA-DQA1, HLA-DQB1, HLA-DRB1, HLA-DRB3, HLA-DRB6,
HLA-DRB9, HMGB1, HMGB2, HNF4A, HOXD10, HP, HPGD, HPX, HRH4, HSD11B2, HSP90AA1, HSP90B1, HSPA14, HSPA4, HSPD1, HTRA1, HYAL2, IBSP, ICAM1, IFNA1, IFNA13, IFNAR1, IFNB1, IFNG, IFNL1,
IGFBP3, IGHM, IGLL1, IK, IL10, IL10RA, IL11, IL12A, IL12A-AS1, IL12B, IL13, IL15, IL17A, IL17B, IL17C, IL17D, IL18, IL1A, IL1B, IL1R1, IL1RN, IL2, IL20, IL21, IL22,
IL23A, IL23R, IL25, IL27, IL27RA, IL2RA, IL3, IL32, IL33, IL34, IL37, IL38, IL4, IL6, IL7, IRF5, ISG20, ITGA2, ITGAL, ITGAM, ITGB2, IVNS1ABP, JAG1, JAK2, JAM3,
JUN, JUNB, JUND, KDR, KIR3DL2, KITLG, KLKB1, KLRC4, KRIT1, KRT20, KRTAP5-9, LAIR1, LBR, LEP, LGALS1, LGALS3, LIF, LIFR, LINC01193, LOC100506248, LOC105369230, LPAR1, LRBA, LRRC8A, LTB,
LTB4R, LTB4R2, LTBR, LYPD8, LYZ, MACIR, MAP2K3, MAP2K6, MAP3K5, MAPK1, MAPK14, MAPK8, MAPK9, MARCO, MASP1, MAZ, MBL2, MCAM, MDK, MEFV, MEPE, MIF, MIR140, MIR146A, MIR155,
MIR223, MIR337, MLX, MMP1, MMP10, MMP12, MMP13, MMP14, MMP17, MMP2, MMP3, MMP9, MOG, MPO, MRAP, MRC1, MS4A1, MT-CO1, MT-CO2, MTG1, MTHFR, MUC1, MUC3A, MUC3B, MUC5AC,
MVK, MYDGF, NAMPT, NCF1, NCOA5, NDEL1, NEDD9, NFAT5, NFATC1, NFKB1, NGF, NIF3L1, NLRC4, NLRP1, NLRP3, NOD1, NOD2, NOS1, NOS2, NOTCH2, NR1I2, NR3C1, NR4A2, NRAS, OCRL,
OPRM1, OR2AG1, OSCAR, OSM, P2RX7, P3H3, PADI2, PADI4, PADI6, PARD3, PDCD1, PDCD5, PECAM1, PF4, PGF, PHC1, PIK3CA, PIK3CB, PIK3CD, PIK3CG, PIK3R1, PIP, PLA2G10, PLA2G1B, PLA2G2A,
PLA2G4A, PLA2G6, PLB1, PLD1, PLF, PLG, POLDIP2, POMC, PPARG, PPBP, PPP3CA, PRDX6, PRG4, PRL, PRRT2, PRSS55, PSMB9, PSORS1C1, PSTPIP1, PTEN, PTGES, PTGS1, PTGS2, PTH1R, PTK2B,
PTMA, PTMAP4, PTPN11, PTPN22, PTPRJ, PTPRVP, PTX3, PWAR1, PYCARD, RAG1, RAG2, RARRES2, RBM45, RDX, REL, RELA, RETN, RHBDF2, RHOBTB2, RNF19A, RNPC3, RPS19, RSAD2, RUNX2, S100A1,
S100A8, S100A9, S100B, S1PR1, SAA1, SAA3P, SAA@, SELL, SEMA4A, SEMA4D, SEMA6A, SERPINA1, SERPINA13P, SERPINA4, SERPINE1, SFRP1, SFTPD, SH3BP2, SH3BP4, SIGLEC9, SIRT1, SIRT6, SLC11A1, SLC12A9, SLC16A3,
SLC16A4, SLC22A4, SLC52A1, SLC52A2, SLCO2A1, SLCO6A1, SLURP1, SMG1, SOCS3, SOD3, SPESP1, SPHK1, SPP1, SPRY2, SPZ1, SSB, SSRP1, ST3GAL5, STAB2, STAT3, STAT4, STAT6, STEAP4, SYK, SYT1,
SYVN1, TAT, TBC1D24, TBCA, TCF3, TEK, TFR2, TGFBR1, THBD, THBS1, TIA1, TIE1, TIMELESS, TIMP1, TIMP2, TIMP3, TIMP4, TLR1, TLR2, TLR3, TLR4, TLR5, TLR8, TLR9, TM7SF2,
TNC, TNF, TNFAIP3, TNFAIP6, TNFRSF11A, TNFRSF11B, TNFRSF14, TNFRSF1A, TNFRSF1B, TNFRSF25, TNFRSF6B, TNFSF10, TNFSF11, TNFSF13B, TNFSF14, TNFSF15, TNFSF4, TNP1, TP53, TRAF1, TRAF2, TRBV20OR9-2, TREM1, TRIM21, TRPA1,
TRPV1, TRPV2, TSC22D3, TSLP, TUBGCP2, TWIST1, TXN, TXNDC5, TYRO3, UBAC2, UNC13D, VCAM1, VDR, VEGFA, VIL1, VIM, VIP, VIPR2, VPS51, VSIG4, WAS, WDR26, WIF1, WNK1, WNT3A,
YWHAZ, ZAP70, ZFP36

Gene list: Arthritis
